GO term: negative regulation of apoptotic process (part 1 of 2)
Species: Mus musculus
Database: Gene Ontology annotations
Description: Any process that stops, prevents, or reduces the frequency, rate or extent of cell death by apoptotic process.
Identifier: GO:0043066
Synonyms: anti-apoptosis; down regulation of apoptosis; down-regulation of apoptosis; downregulation of apoptosis
Parent terms: is a regulation of apoptotic process; is a negative regulation of programmed cell death
Regulates: negatively regulates apoptotic process
Child terms with annotated genes: negative regulation of muscle cell apoptotic process (74); negative regulation of myeloid cell apoptotic process (20); negative regulation of glial cell apoptotic process (12); negative regulation of neuron apoptotic process (228); negative regulation of apoptotic process in bone marrow cell (6); negative regulation of execution phase of apoptosis (8); negative regulation of compound eye retinal cell apoptotic process (1); negative regulation of epithelial cell apoptotic process (30); negative regulation of apoptotic process involved in development (6); negative regulation of leukocyte apoptotic process (74); negative regulation of fibroblast apoptotic process (9); negative regulation of endothelial cell apoptotic process (33); negative regulation of anoikis (15); negative regulation of mesenchymal cell apoptotic process (11); negative regulation of apoptotic signaling pathway (253)
Aspect: biological process
Further genes annotated only to more specific terms: 419
Evidence codes: IBA biological aspect of ancestor; IDA direct assay; IEA electronic annotation; IGI genetic interaction; IMP mutant phenotype; ISO sequence orthology; ISS sequence or structural similarity; NAS non-traceable author statement; RCA reviewed computational analysis; TAS traceable author statement

Genes annotated directly (270):
- Aamdc: acts upstream of or within, IMP PMID:22279136
- Abcc9: acts upstream of or within, IDA PMID:20123112
- Abraxas2: involved in, IMP PMID:21195082
- Actc1 (actin, alpha, cardiac muscle 1): acts upstream of or within, IMP PMID:14605248
- Ada: acts upstream of or within, IMP (negatively regulates apoptotic process) PMID:7670465; IMP PMID:8171392
- Adamts20: acts upstream of or within, IMP (negatively regulates apoptotic process) PMID:18454205
- Adar: acts upstream of or within, IMP (negatively regulates apoptotic process) PMID:14613934
- Agap2: acts upstream of or within, IMP PMID:16841086; IMP (negatively regulates apoptotic process) PMID:20075866 | involved in, IEA
- Ago4: acts upstream of or within, IMP PMID:22863743
- Ahi1: involved in, IMP PMID:20081859
- Aipl1: acts upstream of or within, IMP (negatively regulates apoptotic process) PMID:15365178
- Akr1b1: acts upstream of or within, IMP PMID:16449351
- Akt1: involved in, IMP PMID:11282895; IBA; IEA; ISO
- Alms1: acts upstream of or within, IMP (negatively regulates apoptotic process) PMID:17206865
- Ang: involved in, IDA PMID:24752898
- Angptl4: involved in, IDA PMID:10698685; IEA; ISO
- Apbb2: acts upstream of or within, IGI with Tnf PMID:15629131; IGI with Fasl PMID:15629131
- Apbb3: acts upstream of or within, TAS PMID:8858135
- Apc: acts upstream of or within, IMP (negatively regulates apoptotic process) PMID:11756652; IMP (negatively regulates apoptotic process) PMID:16950562
- Api5: involved in, IBA; IEA; ISO
- Apip: acts upstream of or within, IMP (negatively regulates apoptotic process) PMID:15262985 | involved in, IMP PMID:17086211; ISS; IEA; ISO
- Arhgap10: involved in, IMP PMID:15471851; IBA
- Asic2: acts upstream of or within, IMP PMID:14762118
- Atf5: acts upstream of or within, IDA PMID:12130540 | involved in, ISO; IEA
- Atg5: acts upstream of or within, IMP (negatively regulates apoptotic process) PMID:17450150 | involved in, ISO; IEA
- Atg7: acts upstream of or within, IMP (negatively regulates apoptotic process) PMID:16625205; IMP (negatively regulates apoptotic process) PMID:17450150; IMP (occurs in type B pancreatic cell; negatively regulates apoptotic process) PMID:24105478 | involved in, IMP (occurs in T cell) PMID:20080761; ISO
- Atoh1: acts upstream of or within, IMP (negatively regulates apoptotic process) PMID:11973280
- Aurka: acts upstream of or within, IMP (negatively regulates apoptotic process) PMID:22939930
- Aven: involved in, IEA; ISO; ISS PMID:10949025
- Axl: acts upstream of or within, IMP (negatively regulates apoptotic process) PMID:16627783; IGI with Gas6 PMID:9395235 | involved in, IMP PMID:16723520; IBA; ISO; IEA
- Bag1: acts upstream of or within, IMP (negatively regulates apoptotic process) PMID:16116448; IGI with Bcl2 PMID:7834747 | involved in, ISO; IEA
- Bag6: acts upstream of or within, IGI with Pxt1 PMID:21460186
- Bcl11b: acts upstream of or within, IMP (negatively regulates apoptotic process) PMID:12717433; IMP (negatively regulates apoptotic process) PMID:16670294
- Bcl2: acts upstream of or within, IMP (negatively regulates apoptotic process) PMID:10200548; IMP (negatively regulates apoptotic process) PMID:10321489; IMP (negatively regulates apoptotic process) PMID:10602483; IDA PMID:14551195; 24 more | involved in, IEA; IBA; ISO
- Bcl2a1a: involved in, IDA PMID:11888890; IEA; IBA
- Bcl2a1d: involved in, IEA; IBA
- Bcl2l1: acts upstream of or within, IMP (negatively regulates apoptotic process) PMID:10894153; IDA PMID:11717309; IMP PMID:14517295; IDA (negatively regulates apoptotic process) PMID:17267035; 5 more | involved in, IBA; ISO; IEA
- Bcl2l10: acts upstream of or within, ISO PMID:11689480 | involved in, ISS; IBA; ISO
- Bcl2l2: involved in, IBA; IEA; ISO
- Bcl3: acts upstream of or within, IGI with Bcl2l11 (negatively regulates apoptotic process) PMID:16832056; IMP (negatively regulates apoptotic process) PMID:16832056 | involved in, IEA; ISO
- Bcl6: acts upstream of or within, IMP PMID:11092811; IDA PMID:9927203
- Bdnf: acts upstream of or within, IDA PMID:12904469
- Birc2: involved in, IBA; IEA; ISO
- Birc5: acts upstream of or within, IMP PMID:12679106; RCA PMID:12819136 | involved in, IMP PMID:25778398; ISS; IBA; ISO; 1 more
- Birc6: acts upstream of or within, IMP PMID:15300255 | involved in, IBA; IEA; ISO
- Birc7: acts upstream of or within, RCA PMID:12819136 | involved in, ISS; IBA; IEA; ISO
- Blvra: acts upstream of or within, IMP PMID:25239864
- Btc: acts upstream of or within, IDA (negatively regulates apoptotic process) PMID:18656477
- Camk1d: acts upstream of or within, IDA PMID:14980499
- Capn3: involved in, IMP PMID:18073330; IBA; IEA; ISO
- Casp2: acts upstream of or within, ISO PMID:8087842
- Ccn1: acts upstream of or within, IMP (negatively regulates apoptotic process) PMID:17023674
- Cd27: involved in, IDA PMID:9692890; IEA; ISS; IBA; 1 more
- Cdc73: acts upstream of or within, IMP PMID:18212049
- Cdkn1b: acts upstream of or within, IMP (negatively regulates apoptotic process) PMID:16014817
- Cflar: acts upstream of or within, IMP (negatively regulates apoptotic process) PMID:16263940 | involved in, ISO; IEA
- Chd8 (chromodomain helicase DNA binding protein 8): involved in, IMP PMID:15367660; IDA PMID:19151705; IEA
- Chst11: acts upstream of or within, IMP (negatively regulates apoptotic process) PMID:16079159
- Ciapin1: acts upstream of or within, IMP PMID:14970183 | involved in, IEA
- Cib1: involved in, IMP PMID:16982698; ISO
- Cited2: involved in, IMP PMID:17932483
- Ckmt1: involved in, IGI with UniProtKB:Q5S007 PMID:21370995
- Clec5a: involved in, IDA PMID:19074552
- Cln3: involved in, IMP PMID:10191118; ISS; IEA; ISO
- Cln8: acts upstream of or within, IMP (negatively regulates apoptotic process) PMID:15565184
- Creb1: involved in, IMP PMID:30566056; ISO; IEA
- Cryaa: acts upstream of or within, IMP PMID:18191123 | involved in, IBA; IEA; ISO
- Cryab: acts upstream of or within, IMP PMID:18191123 | involved in, IBA; ISO; IEA
- Csf1r: involved in, IMP (occurs in forebrain) PMID:22542597
- Cth: involved in, IMP PMID:22244329
- Ctnna1: acts upstream of or within, IMP (negatively regulates apoptotic process) PMID:16543460
- Cxcr2: acts upstream of or within, IMP PMID:16618742 | involved in, ISO
- Dab2: involved in, IMP PMID:15734730; ISO
- Dad1: acts upstream of or within, IMP (negatively regulates apoptotic process) PMID:10748466
- Dapk1: involved in, IMP PMID:11485996
- Daxx: acts upstream of or within, IMP PMID:10444590
- Ddb1: acts upstream of or within, IMP (negatively regulates apoptotic process) PMID:24357321
- Dkk1: involved in, IDA PMID:26206087
- Dsg2 (desmoglein 2): involved in, IMP PMID:38395410; IEA; ISO
- Dyrk3: involved in, IMP PMID:20167603
- Egfr: involved in, IBA; ISO; IEA
- Eif2ak2: acts upstream of or within, IGI with Eif2ak3 PMID:15542627
- Eif2ak3 (eukaryotic translation initiation factor 2 alpha kinase 3): acts upstream of or within, IMP PMID:15542627
- Epo: involved in, IDA PMID:21095239
- Erbb4: involved in, ISS; IBA; IEA; ISO | acts upstream of or within, IDA PMID:20943952
- Erfe: involved in, IMP PMID:30566056; ISO; IEA
- Evi2b: involved in, IMP PMID:28186500
- Fas: acts upstream of or within, IDA PMID:7595210 | involved in, IBA
- Ffar4 (free fatty acid receptor 4): involved in, IMP PMID:15774482
- Fgf4: acts upstream of or within, IGI with Fgf8 (negatively regulates apoptotic process) PMID:16245339
- Fgf8: acts upstream of or within, IGI with Fgf4 (negatively regulates apoptotic process) PMID:16245339; IMP (occurs in optic vesicle) PMID:16613831; IMP (occurs in future forebrain) PMID:16613831; IMP (negatively regulates apoptotic process) PMID:16720880
- Fignl1: involved in, IMP PMID:20886204
- Fkbp8: acts upstream of or within, IMP (negatively regulates apoptotic process) PMID:18003640
- Fnip1: acts upstream of or within, IGI with Bcl2 (negatively regulates cysteine-type endopeptidase activity) PMID:22709692; IMP (negatively regulates cysteine-type endopeptidase activity) PMID:22709692
- Foxe3: involved in, IEA; ISO; ISS PMID:22527307
- Fstl1: involved in, IMP PMID:20054002
- Gas1: acts upstream of or within, IMP (negatively regulates apoptotic process) PMID:11456442 | involved in, IDA PMID:15070677
- Gas6 (growth arrest specific 6): acts upstream of or within, IMP (negatively regulates apoptotic process) PMID:15184064; IMP (negatively regulates apoptotic process) PMID:18188450; IDA PMID:9395235; IGI with Axl PMID:9395235 | involved in, IDA (occurs in oligodendrocyte) PMID:16723520; IBA; IEA; ISO
- Gata1: acts upstream of or within, IMP (negatively regulates apoptotic process) PMID:7568185 | involved in, IEA; ISO
- Gata4: involved in, IDA (occurs in cardiac muscle cell) PMID:23558708
- Gcg: involved in, IDA PMID:19915011
- Gcm2: acts upstream of or within, IMP (negatively regulates apoptotic process) PMID:17382312
- Gli2: acts upstream of or within, IDA PMID:19056373
- Gli3: acts upstream of or within, IMP (negatively regulates apoptotic process) PMID:19048639
- Grk1: acts upstream of or within, IMP (negatively regulates apoptotic process) PMID:10097103
- Gsk3b: acts upstream of or within, IMP PMID:10894547; ISO
- Gstp1: involved in, TAS PMID:18962899
- Hand2: acts upstream of or within, IMP (negatively regulates apoptotic process) PMID:19341725
- Hdac1 (histone deacetylase 1): involved in, IGI with Hdac2 PMID:21093383
- Hdac2: involved in, IGI with Hdac1 PMID:21093383
- Hells: acts upstream of or within, IMP (negatively regulates apoptotic process) PMID:11325543
- Hgf (hepatocyte growth factor): involved in, IBA; ISO; IEA
- Hif1a: acts upstream of or within, IMP (negatively regulates apoptotic process) PMID:17181398 | involved in, ISO
- Higd1a: acts upstream of or within, ISO | involved in, IBA
- Hip1r: involved in, IMP (occurs in parietal cell) PMID:18535670
- Hnf1b: acts upstream of or within, IMP (negatively regulates apoptotic process) PMID:18635606
- Hsp90ab1: acts upstream of or within, IMP PMID:17475835
- Hspa1b: acts upstream of or within, IDA PMID:11879190 | involved in, ISO
- Htr2b: involved in, IMP PMID:9165122
- Htt: acts upstream of or within, IMP PMID:10082833; IDA PMID:15242649; IMP PMID:7550343 | involved in, IEA
- Hyou1: involved in, IMP (occurs in Purkinje cell) PMID:14960622
- Id1: acts upstream of or within, IMP (negatively regulates apoptotic process) PMID:17717145 | involved in, ISO
- Ier3ip1: acts upstream of or within, IMP PMID:36322741
- Igf1: acts upstream of or within, IDA PMID:12904469 | involved in, IDA PMID:18977203; IBA; ISO; IEA
- Il3 (interleukin 3): acts upstream of or within, IDA (negatively regulates apoptotic process) PMID:10652277; IDA (negatively regulates apoptotic process) PMID:7736574
- Insl6: acts upstream of or within, IMP (negatively regulates apoptotic process) PMID:19520787
- Ints1: acts upstream of or within, IMP PMID:17544522
- Jak2: acts upstream of or within, IDA PMID:12147240 | involved in, ISO; IEA
- Jun: acts upstream of or within, IMP (negatively regulates apoptotic process) PMID:10352021
- Kdm2a: acts upstream of or within, IMP PMID:25463925
- Khdc3 (KH domain containing 3, subcortical maternal complex member): involved in, IMP PMID:25936915
- Kifap3: acts upstream of or within, IMP (negatively regulates apoptotic process) PMID:10793158
- Kitl: acts upstream of or within, IGI with Bax (negatively regulates apoptotic process) PMID:17107997
- Lhx3: acts upstream of or within, IMP (negatively regulates apoptotic process) PMID:18037398 | involved in, IEA
- Lhx4: acts upstream of or within, IMP (negatively regulates apoptotic process) PMID:12183375 | involved in, IEA
- Lims1: acts upstream of or within, IGI with Lims2 (negatively regulates apoptotic process) PMID:24058607
- Lims2 (LIM and senescent cell antigen like domains 2): acts upstream of or within, IGI with Lims1 PMID:24058607
- Lrp2: acts upstream of, ISO
- Ltf: involved in, ISS (occurs in osteoblast)
- Mael: acts upstream of or within, IMP (negatively regulates apoptotic process) PMID:18694567
- Mapk7: acts upstream of or within, IDA PMID:14675480 | involved in, IEA
- Mapk8: acts upstream of or within, ISO | involved in, ISO
- Mapkap1: involved in, NAS PMID:22500797
- Mcl1: involved in, IMP (has input UniProtKB:Q16611; has input UniProtKB:Q07812) PMID:17289999; IBA; ISO; IEA
- Med1: involved in, IMP PMID:16723356
- Mical1: involved in, IMP PMID:21730291
- Mif: involved in, IDA PMID:17045821; IEA; ISO
- Mir106a: acts upstream of or within, IGI with Mir18 PMID:18329372; IGI with Mir19b-2 PMID:18329372; IGI with Mir20a PMID:18329372; IGI with Mir19a PMID:18329372; 10 more
- Mir106b: acts upstream of or within, IGI with Mir18 PMID:18329372; IGI with Mir19b-2 PMID:18329372; IGI with Mir20a PMID:18329372; IGI with Mir19a PMID:18329372; 10 more
- Mir17: acts upstream of or within, IGI with Mir18 PMID:18329372; IGI with Mir19b-2 PMID:18329372; IGI with Mir20a PMID:18329372; IGI with Mir19a PMID:18329372; 10 more
- Mir18: acts upstream of or within, IGI with Mir19b-2 PMID:18329372; IGI with Mir20a PMID:18329372; IGI with Mir19a PMID:18329372; IGI with Mir20b PMID:18329372; 10 more
- Mir18b: acts upstream of or within, IGI with Mir18 PMID:18329372; IGI with Mir19b-2 PMID:18329372; IGI with Mir20a PMID:18329372; IGI with Mir19a PMID:18329372; 10 more
- Mir19b-1: acts upstream of or within, IGI with Mir18 PMID:18329372; IGI with Mir19b-2 PMID:18329372; IGI with Mir20a PMID:18329372; IGI with Mir19a PMID:18329372; 10 more
- Mir19b-2: acts upstream of or within, IGI with Mir18 PMID:18329372; IGI with Mir20a PMID:18329372; IGI with Mir19a PMID:18329372; IGI with Mir20b PMID:18329372; 10 more
- Mir20a: acts upstream of or within, IGI with Mir18 PMID:18329372; IGI with Mir19b-2 PMID:18329372; IGI with Mir19a PMID:18329372; IGI with Mir20b PMID:18329372; 10 more
- Mir20b: acts upstream of or within, IGI with Mir18 PMID:18329372; IGI with Mir19b-2 PMID:18329372; IGI with Mir20a PMID:18329372; IGI with Mir19a PMID:18329372; 10 more
- Mir25: acts upstream of or within, IGI with Mir19b-2 PMID:18329372; IGI with Mir20b PMID:18329372; IGI with Mir106a PMID:18329372; IGI with Mir363 PMID:18329372; 2 more
- Mir290a: acts upstream of or within, IGI with Mir292 PMID:21573140; IGI with Mir293 PMID:21573140; IGI with Mir294 PMID:21573140; IGI with Mir295 PMID:21573140
- Mir292: acts upstream of or within, IGI with Mir290a PMID:21573140; IGI with Mir293 PMID:21573140; IGI with Mir294 PMID:21573140; IGI with Mir295 PMID:21573140
- Mir293: acts upstream of or within, IGI with Mir290a PMID:21573140; IGI with Mir292 PMID:21573140; IGI with Mir294 PMID:21573140; IGI with Mir295 PMID:21573140
- Mir294: acts upstream of or within, IGI with Mir290a PMID:21573140; IGI with Mir292 PMID:21573140; IGI with Mir293 PMID:21573140; IGI with Mir295 PMID:21573140
- Mir295: acts upstream of or within, IGI with Mir290a PMID:21573140; IGI with Mir292 PMID:21573140; IGI with Mir293 PMID:21573140; IGI with Mir294 PMID:21573140
- Mir363: acts upstream of or within, IGI with Mir18 PMID:18329372; IGI with Mir19b-2 PMID:18329372; IGI with Mir20a PMID:18329372; IGI with Mir19a PMID:18329372; 10 more
- Mir92-1: acts upstream of or within, IGI with Mir18 PMID:18329372; IGI with Mir19b-2 PMID:18329372; IGI with Mir20a PMID:18329372; IGI with Mir19a PMID:18329372; 10 more
- Mir92-2: acts upstream of or within, IGI with Mir18 PMID:18329372; IGI with Mir19b-2 PMID:18329372; IGI with Mir20a PMID:18329372; IGI with Mir19a PMID:18329372; 10 more
- Mir93: acts upstream of or within, IGI with Mir18 PMID:18329372; IGI with Mir19b-2 PMID:18329372; IGI with Mir20a PMID:18329372; IGI with Mir19a PMID:18329372; 10 more
- Mitf: acts upstream of or within, IMP (negatively regulates apoptotic process) PMID:12086670
- Mlst8: involved in, NAS PMID:22500797
- Mpl: acts upstream of or within, IMP PMID:20711984
- Msx1: acts upstream of or within, IGI with Msx2 PMID:17601530
- Msx2 (msh homeobox 2): acts upstream of or within, IGI with Msx1 PMID:17601530
- Mt3: involved in, IMP (occurs in cerebellum) PMID:19635467
- Mtor: involved in, NAS PMID:22500797
- Mydgf: involved in, IDA PMID:25581518
- Naip1: acts upstream of or within, IMP (negatively regulates apoptotic process) PMID:17901126 | involved in, IMP PMID:16735463; IEA; ISO
- Nkx2-5: acts upstream of or within, IGI with Nkx2-6 (negatively regulates apoptotic process) PMID:11390666
- Nkx2-6: acts upstream of or within, IGI with Nkx2-5 (negatively regulates apoptotic process) PMID:11390666
- Nkx3-2: acts upstream of or within, IMP PMID:10572046
- Nle1: acts upstream of or within, IMP (negatively regulates cysteine-type endopeptidase activity; has input Casp3) PMID:23231322
- Nol3: involved in, IMP PMID:22082675; ISO; IEA
- Npm1: acts upstream of or within, IMP PMID:18625840 | involved in, ISS; IEA; ISO
